NR5A2 (nuclear receptor subfamily 5 group A member 2)
Homo sapiens, TFLink, small-scale evidence

Targets (14):
- CYP19A1 (cytochrome P450 family 19 subfamily A member 1): inferred by curator [TRRUST]; PMID 11927588, 29087512
- ABCG8 (ATP binding cassette subfamily G member 8): inferred by curator [TRRUST]; PMID 15121760, 29087512
- CETP (cholesteryl ester transfer protein): inferred by curator [TRRUST]; PMID 29087512, 11331284
- GUCY2C (guanylate cyclase 2C): inferred by curator [TRRUST]; PMID 19022561, 29087512
- CYP11A1 (cytochrome P450 family 11 subfamily A member 1): inferred by curator [TRRUST]; PMID 29087512, 19067654
- HSD3B2 (hydroxy-delta-5-steroid dehydrogenase, 3 beta- and steroid delta-isomerase 2): inferred by curator [TRRUST]; PMID 23874725, 19022561, 29087512
- NR5A2 (nuclear receptor subfamily 5 group A member 2): chromatin immunoprecipitation assay, inferred by curator [GTRD, TRRUST]; PMID 18191017, 29087512, 27924024
- SLC10A2 (solute carrier family 10 member 2): inferred by curator [TRRUST]; PMID 29087512, 12456679
- CYP11B1 (cytochrome P450 family 11 subfamily B member 1): electrophoretic mobility shift assay, inferred by curator [HTRI, TRRUST]; PMID 29087512, 22900683, 11564608
- CYP7A1 (cytochrome P450 family 7 subfamily A member 1): inferred by curator [IntAct_via_DoRothEA]; PMID 15205472, 24234451
- CCNE1 (cyclin E1): chromatin immunoprecipitation assay, inferred by curator [GTRD, TRRUST]; PMID 19041685, 29087512, 27924024
- STAR (steroidogenic acute regulatory protein): inferred by curator [TRRUST]; PMID 19022561, 29087512
- ABCB11 (ATP binding cassette subfamily B member 11): inferred by curator [TRRUST]; PMID 29087512, 18270374
- ABCG5 (ATP binding cassette subfamily G member 5): inferred by curator [TRRUST]; PMID 15121760, 29087512
